Organism: Homo sapiens
Source: miEAA, GO Annotations indirect mature

microRNAs (7):
hsa-let-7b-5p hsa-miR-155-5p hsa-miR-21-3p hsa-miR-26b-5p hsa-miR-375-3p hsa-miR-377-3p hsa-miR-5692a

microRNA set: methionine adenosyltransferase regulator activity (GO:0048270)
